Organism: Homo sapiens
Source: GenCC gene-disease validity submissions

Genes (1):
- SLC5A6 (solute carrier family 5 member 6): moderate (autosomal recessive, Ambry Genetics); strong (autosomal recessive, Labcorp Genetics (formerly Invitae)) PMID:27904971 PMID:28135719; moderate (autosomal recessive, PanelApp Australia) PMID:27904971 PMID:31754459; moderate (autosomal recessive, G2P) PMID:27904971 PMID:31754459; 1 more

Disease: neurodegeneration, infantile-onset, biotin-responsive
Identifier: MONDO:0033546
